Organism: Homo sapiens
Source: miEAA, NPInter precursor

microRNAs (2):
- hsa-mir-222
- hsa-mir-122

microRNA set: RP11-15A1.7
